Disease: combined oxidative phosphorylation deficiency 6
Species: Caenorhabditis elegans
Database: Alliance of Genome Resources disease annotations
Description: A combined oxidative phosphorylation deficiency that has material basis in hemizygous mutation in the AIFM1 gene on chromosome Xq26.1.
Identifier: DOID:0111502
Synonyms: COXPD6; mitochondrial encephalomyopathy due to combined oxidative phosphorylation defect 6; mitochondrial encephalomyopathy due to COXPD6; severe X-linked mitochondrial encephalomyopathy; X-linked mitochondrial encephalomyopathy
Parent terms: is a combined oxidative phosphorylation deficiency; is a X-linked recessive disease; is a mitochondrial encephalomyopathy
Evidence codes: IEA electronic annotation

Associated genes (1):
- wah-1 (Pyr_redox_2 domain-containing protein): implicated via orthology, IEA based on AIFM1 (Hsa)
